extrinsic component of endoplasmic reticulum membrane
Gallus gallus, Gene Ontology annotations

The component of the endoplasmic reticulum membrane consisting of gene products and protein complexes that are loosely bound to one of its surfaces, but not integrated into the hydrophobic region.

Identifier: GO:0042406
Synonyms: extrinsic to ER membrane
Parent terms: is a extrinsic component of organelle membrane; part of endoplasmic reticulum membrane
Aspect: cellular component
Evidence codes: IEA electronic annotation

Genes annotated directly (1):
- EMC2 (ER membrane protein complex subunit 2): located in, IEA
